RANKL
Rattus norvegicus, NetPath, Enrichment Map gene sets

Note: members projected from human orthologs

Genes (19):
- Atp6v1e1 (ATPase H+ transporting V1 subunit E1)
- Chuk (component of inhibitor of nuclear factor kappa B kinase complex)
- Map3k7 (mitogen activated protein kinase kinase kinase 7)
- Mapk14 (mitogen activated protein kinase 14)
- Mapk8 (mitogen-activated protein kinase 8)
- Mitf (melanocyte inducing transcription factor)
- Nfkb1 (nuclear factor kappa B subunit 1)
- Nfkb2 (nuclear factor kappa B subunit 2)
- Ptk2 (protein tyrosine kinase 2)
- Rel (REL proto-oncogene, NF-kB subunit)
- Spi1 (Spi-1 proto-oncogene)
- Sqstm1 (sequestosome 1)
- Tab2 (TGF-beta activated kinase 1/MAP3K7 binding protein 2)
- Tnfrsf11b (TNF receptor superfamily member 11B)
- Tnfsf11 (TNF superfamily member 11)
- Traf2 (Tnf receptor-associated factor 2)
- Traf3 (Tnf receptor-associated factor 3)
- Traf6 (TNF receptor associated factor 6)
- Trem2 (triggering receptor expressed on myeloid cells 2)
